Gene set: Ganglioside GT2 (d18:1/20:0)
Species: Homo sapiens
Database: Harmonizome dataset HMDB Metabolites of Enzymes
Link: http://www.hmdb.ca/metabolites/HMDB12043
Set type: metabolite
Association: protein-metabolite associations by manual literature curation
Measurement: association by literature curation

Genes (39):
PIGP PIGT GPAA1 CD1C CPTP PIGU GLTP LBP PIGM PIGW NPC2 GM2A PIGB GBGT1 PIGV B3GNT5 PLEKHA8P1 PIGZ CD1A PIGC B3GALT5 PIGL PIGF PIGY CD1B
PIGG PIGA PIGO GBA2 GLTPD2 PIGX PIGK PIGS CD1D CD1E PIGH PLEKHA8 PIGN PIGQ
